WAY-118985
Homo sapiens, Probes & Drugs

Targets (11):
- RAB9A (RAB9A, member RAS oncogene family): biochemical pActivity 5.55
- GAA (alpha glucosidase): biochemical pActivity 4.55
- CLK1 (CDC like kinase 1): biochemical pActivity 4.74
- ALOX15 (arachidonate 15-lipoxygenase): biochemical pActivity 4.7
- ALDH1A1 (aldehyde dehydrogenase 1 family member A1): biochemical pActivity 4.75
- DYRK1A (dual specificity tyrosine phosphorylation regulated kinase 1A): biochemical pActivity 4.84
- SMN1 (survival of motor neuron 1, telomeric): biochemical pActivity 4.95
- HSD17B10 (hydroxysteroid 17-beta dehydrogenase 10): biochemical pActivity 5.15
- NPC1 (NPC intracellular cholesterol transporter 1): biochemical pActivity 5.5
- RORC (RAR related orphan receptor C): biochemical pActivity 5.6
- MAPT (microtubule associated protein tau): biochemical pActivity 4.95
